Organism: Homo sapiens
Source: miEAA, GO Annotations indirect mature

microRNAs (37):
hsa-miR-106a-5p, hsa-miR-106b-3p, hsa-miR-106b-5p, hsa-miR-1277-5p, hsa-miR-17-5p, hsa-miR-190a-3p, hsa-miR-20a-5p, hsa-miR-20b-5p, hsa-miR-26b-5p, hsa-miR-3153, hsa-miR-335-5p, hsa-miR-342-5p, hsa-miR-3609, hsa-miR-3924, hsa-miR-4263, hsa-miR-4463, hsa-miR-450a-1-3p, hsa-miR-4651, hsa-miR-4664-5p, hsa-miR-4799-5p, hsa-miR-5011-5p, hsa-miR-505-3p, hsa-miR-519d-3p, hsa-miR-526b-3p, hsa-miR-548ah-5p,
hsa-miR-576-5p, hsa-miR-608, hsa-miR-6733-5p, hsa-miR-6737-5p, hsa-miR-6739-5p, hsa-miR-6747-5p, hsa-miR-6756-5p, hsa-miR-6766-5p, hsa-miR-6812-5p, hsa-miR-6819-5p, hsa-miR-7155-5p, hsa-miR-93-5p

microRNA set: positive regulation of Wnt signaling pathway by BMP signaling pathway (GO:0060804)
